Organism: Homo sapiens
Source: miEAA, miRPathDB Reactome mature

microRNAs (2):
- hsa-let-7b-5p
- hsa-miR-484

microRNA set: HIV elongation arrest and recovery
